NLGN3 (Homo sapiens): relations recorded in MSigDB transcription factor motif sets

NLGN3 has its expression controlled by AHR; FOXF2; FOXJ1; FOXQ1; GATA3; GCM1; GTF2A1; GTF2A2; GTF3A; JUN; KAT2B; KLF12; MAZ; NF1; NFE2; NHLH1; NR1H4; OR5I1; PAX4; PPARA; REPIN1; RFX1; RXRB; SPI1; SRF.
NLGN3 has its expression controlled by VDR; ZBTB14; ZIC1; ZIC2; ZIC3.